microRNA set: Trmt10a
Species: Mus musculus
Database: miEAA, miRTarBase mature

microRNAs (29):
- mmu-miR-3106-5p
- mmu-miR-3082-5p
- mmu-miR-34c-5p
- mmu-miR-449b
- mmu-miR-3089-5p
- mmu-miR-10a-5p
- mmu-miR-139-5p
- mmu-miR-546
- mmu-miR-136-5p
- mmu-miR-298-5p
- mmu-miR-706
- mmu-miR-24-3p
- mmu-miR-804
- mmu-miR-759
- mmu-miR-5135
- mmu-miR-10b-5p
- mmu-miR-34b-5p
- mmu-miR-1199-5p
- mmu-miR-449a-5p
- mmu-miR-339-5p
- mmu-miR-709
- mmu-miR-34a-5p
- mmu-miR-1195
- mmu-miR-466f-3p
- mmu-miR-665-3p
- mmu-miR-1896
- mmu-miR-342-3p
- mmu-miR-449c-5p
- mmu-miR-3079-5p
